negative regulation of glomerular mesangial cell proliferation
Mus musculus, Gene Ontology annotations

Any process that decreases the frequency, rate or extent of glomerular mesangial cell proliferation.

Identifier: GO:0072125
Parent terms: is a regulation of glomerular mesangial cell proliferation; is a negative regulation of cell proliferation involved in kidney development
Regulates: negatively regulates glomerular mesangial cell proliferation
Child terms with annotated genes: negative regulation of metanephric glomerular mesangial cell proliferation (1)
Aspect: biological process
Evidence codes: IEA electronic annotation; ISO sequence orthology; ISS sequence or structural similarity

Genes annotated directly (3):
- Bmp4 (bone morphogenetic protein 4): involved in, ISS; IEA; ISO
- Bmp7 (bone morphogenetic protein 7): involved in, ISS; IEA; ISO
- Ifng (interferon gamma): involved in, ISO

Further genes annotated to more specific terms (1):
- Wt1 (WT1 transcription factor)
